enlarged adrenal glands
Mus musculus (genes given as human orthologs), Harmonizome dataset MPO Gene-Phenotype Associations

Enlargement of the adrenal gland. (Human Phenotype Ontology, HP_0008221)

Link: http://www.informatics.jax.org/searches/Phat.cgi?id=MP:0000642
Set type: phenotype
Association: gene-phenotype associations from phenotyping studies of knockout mice
Measurement: association by various assays depending on phenotype

Genes (19):
ABCA1, AIP, APC, BRCA2, CDKN1B, CDKN1C, CDKN2C, CYP11A1, CYP11B2, GLRB, H6PD, HSD11B1, LEPR, LHCGR, MEN1, NR3C1, TGFB1, TLR2, WHRN
